Organism: Mus musculus
Source: miEAA, miRTarBase mature

microRNAs (2):
mmu-miR-223-3p, mmu-miR-30e-5p

microRNA set: Cyb5b
